GOMF_RRNA_URIDINE_METHYLTRANSFERASE_ACTIVITY
Mus musculus, MSigDB 2026.2.Mm, GO molecular function

rRNA (uridine) methyltransferase activity

Exact source: GO:0016436

Members (5):
- Ftsj3 (FtsJ RNA 2'-O-methyltransferase 3)
- Spout1 (SPOUT domain containing methyltransferase 1)
- Fdxacb1 (ferredoxin-fold anticodon binding domain containing 1)
- Trmt2b (TRM2 tRNA methyltransferase 2B)
- Mrm2 (mitochondrial rRNA methyltransferase 2)
